GO term: peptide:proton symporter activity
Species: Macaca mulatta
Database: Gene Ontology annotations
Description: Enables the transfer of a solute or solutes from one side of a membrane to the other according to the reaction: peptide(out) + H+(out) = peptide(in) + H+(in), up its concentration gradient. The transporter binds the solute and undergoes a series of conformational changes. Transport works equally well in either direction and is driven by hydrogen ion movement.
Identifier: GO:0015333
Synonyms: peptide:hydrogen symporter activity
Parent terms: is a solute:proton symporter activity; is a peptide transmembrane transporter activity
Aspect: molecular function
Evidence codes: IEA electronic annotation

Genes annotated directly (3):
- SLC15A4 (solute carrier family 15 member 4): enables, IEA
- SLC15A2 (solute carrier family 15 member 2): enables, IEA
- SLC15A1 (solute carrier family 15 member 1): enables, IEA
